Organism: Homo sapiens
Source: Enrichr library Rare Diseases GeneRIF ARCHS4 Predictions
Set type: genes associated with a disease
Resource: https://www.ncbi.nlm.nih.gov/gene/about-generif

Genes (200):
AARS1, ABCB10, ABCE1, ABHD5, ADIPOR1, AHSP, ALAD, ALAS2, AMMECR1, ANK1, ARHGAP11A, ASCC2, ATAD2, BCL2L1, BLVRB, BMP2K, BNIP3L, BPGM, BSG, CA1, CCNA2, CCT3, CCT5, CCT6A, CCT8,
CDC27, CDC34, CDCA5, CEP85, CHPT1, CLTC, CPOX, CR1L, CSE1L, CTC-756D1.1, DCAF12, DDI2, DDX21, DEFA1, DEFA4, DMTN, E2F2, E2F8, EHBP1L1, EIF2AK1, EIF3B, EPB41, EPB42, EPOR, EPRS1,
ERFE, ERMAP, ETF1, FAM117A, FBXO7, FECH, FHDC1, FKBP8, FOXO3, FOXO4, GLRX5, GMPR, GSPT1, GSR, GTPBP2, GYPA, GYPB, GYPC, GYPE, HBA1, HBA2, HBB, HBBP1, HBD, HBG1,
HBG2, HBM, HBQ1, HDGF, HEMGN, HJURP, HK1, HMBS, HNRNPF, HSP90AB1, HSPA9, HSPD1, IARS1, IFIT1B, IGF2R, KAT2B, KCNH2, KEL, KIF2C, KLF1, KMT5A, LARP4, LBR, LPIN2, LRPPRC,
MAGEA3, MAP2K3, MARCHF8, MBNL3, MICAL2, MIMS2, MKI67, MKRN1, MPP1, MTHFD2, MXI1, NAA50, NATD1, NCAPD2, NCAPD3, NCAPG, NCAPG2, NCOA4, NFE2, NPRL3, NUDT4, NUDT4B, NUDT4P2, NUP153, NUP50,
OR2W3, OR51B4, OSBP2, PCTP, PGLYRP1, PHOSPHO1, PICALM, PIM1, PKLR, PRC1, PSMF1, PTGES3, R3HDM4, RAB3IL1, RACGAP1, RAD23A, RANBP10, RBM38, RFESD, RHAG, RHCE, RIOK3, RIPOR3, RNF10, RNF123,
RRM2, RUMY3, RUMY4, SIAH2, SLC1A5, SLC25A37, SLC25A39, SLC38A5, SLC4A1, SLC6A9, SLFN14, SMIM1, SNCA, SPTA1, SPTB, STIP1, STRADB, SUZ12, TAL1, TBC1D22B, TBCEL, TCP11L2, TENT5C, TESC, TFDP1,
TFRC, TLCD4, TMCC2, TMPO, TOP1, TPX2, TRAK2, TRIM10, TRIM58, TSPO2, UBAC1, UBB, UROD, USP12, USP15, USP24, USP32, WDR26, WNK1, XK, XPO7, XPOT, YBX3, YOD1, YPEL4

Gene set: Erythropoietic protoporphyria
